Organism: Homo sapiens
Source: Harmonizome dataset DisGeNET Gene-Disease Associations
Set type: disease
Association: gene-disease associations curated from genetic association studies
Measurement: genetic association by data aggregation from genome-wide association and other genetic association studies

Genes (9):
- CACNA1A (calcium voltage-gated channel subunit alpha1 A)
- PEX1 (peroxisomal biogenesis factor 1)
- TTBK2 (tau tubulin kinase 2)
- PIGN (phosphatidylinositol glycan anchor biosynthesis class N)
- MECP2 (methyl-CpG binding protein 2)
- RPGRIP1 (RPGR interacting protein 1)
- ATXN3 (ataxin 3)
- MRE11 (MRE11 double strand break repair nuclease)
- PEX5 (peroxisomal biogenesis factor 5)

Set: Vertical Nystagmus
Vertical nystagmus may present with either up-beating or down-beating eye movements or both. When present in the straight-ahead position of gaze it is referred to as upbeat nystagmus or downbeat nystagmus. (Human Phenotype Ontology, HP_0010544)
Link: https://www.disgenet.org/browser/0/1/0/C0271386
